Organism: Aspergillus nidulans FGSC A4
Source: Gene Ontology annotations
Aspect: cellular component
Evidence codes: IBA biological aspect of ancestor

Genes annotated directly (1):
- ANIA_04331 (DNA repair protein RAD10): part of, IBA

GO term: ERCC4-ERCC1 complex
A heterodimeric nucleotide-excision repair complex that has endonuclease activity specific for bubble structures characteristic of certain DNA lesions. The subunits are known as XPF/ERCC4 and ERCC1 in mammals, and Rad1p and Rad10p in S. cerevisiae.
Identifier: GO:0070522
Synonyms: Rad1-Rad10 complex; XPF-ERCC1 complex
Parent terms: is a nucleotide-excision repair complex
